Organism: Schizosaccharomyces pombe
Source: PomBase single-locus phenotype annotations

Genes whose perturbation gives this phenotype (5):
- alp13 (Clr6 histone deacetylase complex, chromodomain subunit Alp13/Eaf3): alp13delta (deletion, transcript expression level) PMID:22990236; alp13delta (deletion, quantitative PCR) PMID:17450151
- clr3 (class 2 histone deacetylase Clr3): clr3delta (deletion, transcript expression level) PMID:22990236
- clr6 (class 1 histone deacetylase Clr6): clr6-1 (amino_acid_mutation, Not assayed or wild type, quantitative PCR) PMID:17450151
- mlo3 (RNA-binding protein Mlo3): mlo3delta (deletion, Co-immunoprecipitation experiment) PMID:21436456
- rrp6 (exosome 3'-5' exoribonuclease subunit Rrp6): rrp6delta (deletion, quantitative PCR) PMID:17450151

Phenotype: increased forward centromeric outer repeat transcript level
A cell phenotype observed in the vegetative growth phase of the life cycle in which RNAs transcribed in the forward direction from the centromere outer repeat region are present at greater levels than normal.
Identifier: FYPO:0005522
Synonyms: increased accumulation of forward non-coding outer repeat transcripts; increased forward centromere outer repeat transcript level; increased forward centromeric outer repeat transcript level during vegetative growth; increased forward centromeric outer repeat-derived transcript level; increased level of forward centromeric outer repeat transcripts
Parent terms: is a increased centromeric outer repeat transcript level
